microRNA set: neutrophil chemotaxis (GO:0030593)
Species: Mus musculus
Database: miEAA, GO Annotations indirect mature

microRNAs (123):
mmu-let-7b-5p, mmu-let-7e-5p, mmu-miR-105, mmu-miR-10a-5p, mmu-miR-10b-5p, mmu-miR-1188-5p, mmu-miR-1192, mmu-miR-1193-3p, mmu-miR-1195, mmu-miR-122-5p, mmu-miR-124-3p, mmu-miR-125a-5p, mmu-miR-128-3p, mmu-miR-129-1-3p, mmu-miR-129-2-3p, mmu-miR-129-5p, mmu-miR-136-5p, mmu-miR-146a-5p, mmu-miR-149-5p, mmu-miR-150-5p, mmu-miR-15a-5p, mmu-miR-181a-5p, mmu-miR-181b-5p, mmu-miR-181c-5p, mmu-miR-181d-5p,
mmu-miR-185-5p, mmu-miR-186-5p, mmu-miR-1892, mmu-miR-1896, mmu-miR-1933-3p, mmu-miR-1943-5p, mmu-miR-1954, mmu-miR-1971, mmu-miR-1981-5p, mmu-miR-199a-5p, mmu-miR-207, mmu-miR-214-3p, mmu-miR-24-3p, mmu-miR-27a-3p, mmu-miR-27b-3p, mmu-miR-291a-3p, mmu-miR-294-3p, mmu-miR-295-3p, mmu-miR-296-3p, mmu-miR-297b-3p, mmu-miR-29a-3p, mmu-miR-301b-3p, mmu-miR-302a-3p, mmu-miR-302b-3p, mmu-miR-302d-3p,
mmu-miR-3064-5p, mmu-miR-3065-5p, mmu-miR-3066-5p, mmu-miR-3085-3p, mmu-miR-3086-3p, mmu-miR-3087-3p, mmu-miR-3089-5p, mmu-miR-31-5p, mmu-miR-3106-5p, mmu-miR-3110-5p, mmu-miR-320-3p, mmu-miR-329-3p, mmu-miR-33-5p, mmu-miR-335-3p, mmu-miR-338-5p, mmu-miR-339-5p, mmu-miR-340-5p, mmu-miR-342-3p, mmu-miR-343, mmu-miR-3470a, mmu-miR-3473a, mmu-miR-3473c, mmu-miR-3473d, mmu-miR-362-3p, mmu-miR-362-5p,
mmu-miR-377-3p, mmu-miR-3968, mmu-miR-434-3p, mmu-miR-453, mmu-miR-466a-3p, mmu-miR-466d-3p, mmu-miR-466d-5p, mmu-miR-466e-3p, mmu-miR-466f-3p, mmu-miR-466g, mmu-miR-466h-5p, mmu-miR-466i-3p, mmu-miR-466i-5p, mmu-miR-466j, mmu-miR-466k, mmu-miR-466l-3p, mmu-miR-466l-5p, mmu-miR-466m-5p, mmu-miR-466n-3p, mmu-miR-466n-5p, mmu-miR-467f, mmu-miR-467g, mmu-miR-495-3p, mmu-miR-509-5p, mmu-miR-5100,
mmu-miR-5120, mmu-miR-5125, mmu-miR-5127, mmu-miR-541-5p, mmu-miR-590-3p, mmu-miR-665-3p, mmu-miR-666-3p, mmu-miR-669f-3p, mmu-miR-669m-3p, mmu-miR-669m-5p, mmu-miR-673-5p, mmu-miR-674-5p, mmu-miR-694, mmu-miR-706, mmu-miR-713, mmu-miR-741-3p, mmu-miR-743a-3p, mmu-miR-743b-3p, mmu-miR-758-3p, mmu-miR-761, mmu-miR-802-5p, mmu-miR-882, mmu-miR-9-5p
